# IRE1-mediated Unfolded Protein Response (GO:0036498)

Organism: Homo sapiens
Source: Enrichr library GO Biological Process 2026
Set type: genes annotated to a Gene Ontology biological process
Resource: http://www.geneontology.org/

Genes (9):
DNAJC10, ERN1, ERN2, PARP16, PTPN1, RTCB, TSLIG1, VAPB, XBP1
